# E2F1 (E2F transcription factor 1)

Organism: Homo sapiens
Source: ChEA3, Enrichr query co-occurrence library
Content: the 300 genes that most often appear with the factor in gene lists submitted for enrichment analysis

Co-occurring genes (298):
AURKB, RRM2, MYBL2, BIRC5, MCM7, CCNA2, CDK1, TOP2A, DTL, PLK1, FOXM1, CDC6, ASF1B, UHRF1, TK1, CDC20, CCNB1, MCM10, MCM5, CDC45, LRIG1, CDCA5, MKI67, CDT1, TPX2,
MCM6, MCM3, UBE2C, E2F2, AURKA, RAD51, BRCA1, CDCA8, FANCA, PRC1, CDC25A, EXO1, PBK, GINS2, MAD2L1, KIF2C, BUB1B, MCM4, CCNB2, BUB1, KIF11, KIF23, CENPF, ANLN, NUSAP1,
NCAPH, FEN1, TYMS, MELK, CEP55, TTK, CHAF1A, TRIP13, PCNA, PKMYT1, NCAPG, CDCA3, LMNB1, CLSPN, GINS1, ASPM, NEK2, MYC, TACC3, KIF4A, ESPL1, H2AX, RACGAP1, GTSE1, NDC80,
DLGAP5, CHEK1, ATAD2, HELLS, NUF2, KIF20A, HMMR, SPC25, EZH2, E2F8, TCF19, HMGB2, RAD54L, UBE2T, CCNE2, CENPA, CENPM, SHCBP1, SPAG5, CENPE, CDKN3, CHAF1B, CCND1, BLM, KIFC1,
PLK4, STMN1, HJURP, KIF15, BHLHE40, ZWINT, SPC24, CDCA2, CDCA7, SLC25A15, RAD51AP1, CCNE1, FANCI, CKAP2L, NCAPG2, KIF18B, EGR1, KPNA2, CKS2, ESCO2, IQGAP3, CDK2, NCOA3, RRM1, CCNF,
ECT2, KNL1, CDC25C, TROAP, MRPL36, TIMELESS, WDHD1, PIMREG, KIF14, PTTG1, KIF22, ARHGAP11A, SGO1, SKA3, RFC4, CDKN1A, FANCD2, CENPU, POLE2, SACK1D, KNTC1, FOS, SKA1, PRIM1, GMNN,
DNMT1, JUN, DEPDC1B, DSCC1, E2F7, BRCA2, ORC6, RECQL4, DEPDC1, WDR76, POLD1, CENPI, RBL1, POLK, RFC3, CDC7, ERCC6L, CENPK, STIL, FBXO5, CHEK2, DHFR, CENPN, SMC2, CKS1B,
INCENP, HMGA1, NCAPD2, OIP5, PCLAF, POLE, NEIL3, CIT, CENPH, MYB, POC1A, POLR1B, HASPIN, SKP2, POLA2, SMC4, WDR62, CKAP2, PRR11, RFC5, DNA2, DBF4, KIF18A, UNG, ZNF367,
TICRR, TFDP1, TUBA1B, CENPW, MYBL1, BARD1, KIF20B, RNASEH2A, PSRC1, TP53, TUBB2A, MTHFD2, H2AZ1, SLC7A5, FAM111B, CHTF18, CEBPB, TMPO, PARP1, FIGNL1, WEE1, NASP, POLA1, GINS4, SAPCD2,
DSN1, CDK6, CDKN2C, PKN1, TRAIP, VEGFA, PIF1, E2F3, DIAPH3, UBE2S, PSAT1, CCND2, MND1, ATAD5, DDIAS, XRCC2, CDCA4, KNSTRN, RFC2, CTPS1, DUT, CDC25B, HOOK2, GDF15, MTFR2,
SPDL1, TFRC, PXDN, SLC25A21, DTYMK, ETS1, MCM8, ATF3, ZWILCH, MSH6, PHF19, STAT3, PSMC3IP, SGO2, THBS1, LMNB2, DDR2, TIPIN, RMI2, CD44, ABCB1, PHGDH, PRNP, SUV39H1, RANBP1,
NSD2, MMS22L, STAT1, FN1, TMEM97, TUBB4B, EGFR, LGALS1, HIF1A, DDIT4, TUBA1C, ID1, HMGB3, RCC1, MSH2, SMAD3, BCL2, CDK4, KLF4, SERPINE1, PARPBP, HAUS8, VRK1
